# adiposederived

Organism: Homo sapiens
Source: Harmonizome dataset GeneRIF Biological Term Annotations
Set type: biological term
Association: gene-biological term associations from literature-supported statements describing functions of genes
Measurement: association by literature curation

Genes (49):
- ACVR1 (activin A receptor type 1)
- ADRB1 (adrenoceptor beta 1)
- ADRB3 (adrenoceptor beta 3)
- ATF5 (activating transcription factor 5)
- BGLAP (bone gamma-carboxyglutamate protein)
- BUB1B (BUB1 mitotic checkpoint serine/threonine kinase B)
- CD34 (CD34 molecule)
- CD44 (CD44 molecule (IN blood group))
- CD9 (CD9 molecule)
- CEBPB (CCAAT enhancer binding protein beta)
- DMD (dystrophin)
- EGF (epidermal growth factor)
- EGLN1 (egl-9 family hypoxia inducible factor 1)
- ENG (endoglin)
- FGF2 (fibroblast growth factor 2)
- GDF7 (growth differentiation factor 7)
- GJA1 (gap junction protein alpha 1)
- HGF (hepatocyte growth factor)
- IGF1 (insulin like growth factor 1)
- IGF1R (insulin like growth factor 1 receptor)
- MIR194-1 (microRNA 194-1)
- MIR21 (microRNA 21)
- MIR210 (microRNA 210)
- MIR218-1 (microRNA 218-1)
- MIR30C2 (microRNA 30c-2)
- MSTN (myostatin)
- NEWENTRY
- NOD1 (nucleotide binding oligomerization domain containing 1)
- NOD2 (nucleotide binding oligomerization domain containing 2)
- PALLD (palladin, cytoskeletal associated protein)
- PDGFA (platelet derived growth factor subunit A)
- PRKCD (protein kinase C delta)
- PTGS2 (prostaglandin-endoperoxide synthase 2)
- PTPN2 (protein tyrosine phosphatase non-receptor type 2)
- PUM2 (pumilio RNA binding family member 2)
- RARRES2 (retinoic acid receptor responder 2)
- RBL1 (RB transcriptional corepressor like 1)
- RBL2 (RB transcriptional corepressor like 2)
- RUNX2 (RUNX family transcription factor 2)
- SERPINE1 (serpin family E member 1)
- SOX1 (SRY-box transcription factor 1)
- SOX5 (SRY-box transcription factor 5)
- SP7 (Sp7 transcription factor)
- TGFB1 (transforming growth factor beta 1)
- TNFAIP3 (TNF alpha induced protein 3)
- TNFSF13 (TNF superfamily member 13)
- TNFSF13B (TNF superfamily member 13b)
- UCP1 (uncoupling protein 1)
- VEGFA (vascular endothelial growth factor A)
